Organism: Macaca mulatta
Source: Gene Ontology annotations
Aspect: biological process
Evidence codes: IBA biological aspect of ancestor; IEA electronic annotation

Genes annotated directly (3):
- PLEKHA7 (pleckstrin homology domain containing A7): involved in, IBA
- CAMSAP3 (calmodulin regulated spectrin associated protein family member 3): involved in, IEA
- KIFC3 (kinesin family member C3): involved in, IEA

GO term: zonula adherens maintenance
Maintaining the zonula adherens junction, the cell-cell adherens junction formed near the apex of epithelial cells.
Identifier: GO:0045218
Parent terms: is a adherens junction maintenance
